Structure: somite 21
Species: Mus musculus
Database: Alliance of Genome Resources curated wild-type expression
Identifier: EMAPA:16600
Parent terms: is a trunk somite; part of trunk paraxial mesenchyme
Aspect: anatomical structure

Genes expressed here (5):
- Hoxa9 (homeobox A9): (TS18, RNA in situ) PMID:40082722
- Hoxc8 (homeobox C8): (TS15, RNA in situ) PMID:11311170
- Hoxb8 (homeobox B8): (TS15, RNA in situ) PMID:11311170
- Hoxd8 (homeobox D8): (TS15, RNA in situ) PMID:11311170
- Pax1 (paired box 1): (TS15, RNA in situ) PMID:7915533
